Kidney_Grigo08_12genes
Homo sapiens, GeneSigDB

Table 1 Proliferation upon esiRNA knock-down of genes down-regulated by HNF4alpha. The fold change of gene expression is the average of the cell lines  HNF4alphawt 1 and wt 4  as determined by microarray analysis. Proliferation rates after application of esiRNA are either given as the average of three independent assays SD or as the values of two separate assays performed in triplicate. The p-values given are based on Student?s t-test by comparing the results obtained in transfections with tomato esiRNA. *Genes down-regulated by HNF4alpha (our data) and up-regulated in RCC samples (Lenburg et al.  2003).

Tissue: Kidney
Study organism: Human
Platform: affy_U133Plus2
Source paper: PMID 18163890, Table11

Genes (10):
ADAMTS1 CNTN1 COL14A1 FBN1 HEY1 HOXA1 HOXB6 MCAM NOTCH2 SFRP1
